Gene list: L-363
Species: Homo sapiens
Database: Harmonizome dataset COSMIC Cell Line Gene CNV Profiles
Description: Multiple myeloma cell line expressing syndecan-1. (BRENDA Tissue and Enzyme Source Ontology, BTO_0003308)
Set type: cell line
Association: gene-cell line associations by copy number variation of gene across cell lines
Measurement: copy number variation by microarray

Low copy number (9):
- DEFT1P (defensin theta 1, pseudogene)
- DEFA1 (defensin alpha 1)
- IGHD (immunoglobulin heavy constant delta)
- DEFA10P (defensin alpha 10, pseudogene)
- IGHG1 (immunoglobulin heavy constant gamma 1 (G1m marker))
- MIR4767 (microRNA 4767)
- PUDP (pseudouridine 5'-phosphatase)
- STS (steroid sulfatase)
- BTNL3 (butyrophilin like 3)
